# Molluscum contagiosum virus subtype 1 MC050R

Organism: Homo sapiens
Source: Enrichr library Virus-Host PPI P-HIPSTer 2020
Set type: human proteins that interact, or are predicted to interact, with a virus or viral protein
Resource: http://phipster.org/

Genes (82):
- ARRB2 (arrestin beta 2)
- ASCC3 (activating signal cointegrator 1 complex subunit 3)
- BRCA1 (BRCA1 DNA repair associated)
- BTAF1 (B-TFIID TATA-box binding protein associated factor 1)
- CDK2 (cyclin dependent kinase 2)
- CHD1 (chromodomain helicase DNA binding protein 1)
- CHD6 (chromodomain helicase DNA binding protein 6)
- CHD7 (chromodomain helicase DNA binding protein 7)
- CHD9 (chromodomain helicase DNA binding protein 9)
- CSNK2A1 (casein kinase 2 alpha 1)
- DDX1 (DEAD-box helicase 1)
- DDX10 (DEAD-box helicase 10)
- DDX17 (DEAD-box helicase 17)
- DDX18 (DEAD-box helicase 18)
- DDX20 (DEAD-box helicase 20)
- DDX21 (DExD-box helicase 21)
- DDX23 (DEAD-box helicase 23)
- DDX24 (DEAD-box helicase 24)
- DDX25 (DEAD-box helicase 25)
- DDX27 (DEAD-box helicase 27)
- DDX28 (DEAD-box helicase 28)
- DDX31 (DEAD-box helicase 31)
- DDX39A (DExD-box helicase 39A)
- DDX39B (DExD-box helicase 39B)
- DDX3X (DEAD-box helicase 3 X-linked)
- DDX41 (DEAD-box helicase 41)
- DDX42 (DEAD-box helicase 42)
- DDX43 (DEAD-box helicase 43)
- DDX46 (DEAD-box helicase 46)
- DDX47 (DEAD-box helicase 47)
- DDX5 (DEAD-box helicase 5)
- DDX50 (DExD-box helicase 50)
- DDX51 (DEAD-box helicase 51)
- DDX52 (DExD-box helicase 52)
- DDX53 (DEAD-box helicase 53)
- DDX54 (DEAD-box helicase 54)
- DDX55 (DEAD-box helicase 55)
- DDX56 (DEAD-box helicase 56)
- DDX59 (DEAD-box helicase 59)
- DDX6 (DEAD-box helicase 6)
- DHX32 (DEAH-box helicase 32 (putative))
- DHX33 (DEAH-box helicase 33)
- DHX40 (DEAH-box helicase 40)
- DHX9 (DExH-box helicase 9)
- DICER1 (dicer 1, ribonuclease III)
- EIF4A1 (eukaryotic translation initiation factor 4A1)
- EIF4A2 (eukaryotic translation initiation factor 4A2)
- EIF4A3 (eukaryotic translation initiation factor 4A3)
- EIF4G3 (eukaryotic translation initiation factor 4 gamma 3)
- ELAVL1 (ELAV like RNA binding protein 1)
- EP400 (E1A binding protein p400)
- ERCC3 (ERCC excision repair 3, TFIIH core complex helicase subunit)
- ERCC6 (ERCC excision repair 6, chromatin remodeling factor)
- FN1 (fibronectin 1)
- GRB2 (growth factor receptor bound protein 2)
- HFM1 (helicase for meiosis 1)
- HLTF (helicase like transcription factor)
- HNRNPR (heterogeneous nuclear ribonucleoprotein R)
- ITGA4 (integrin subunit alpha 4)
- MAGOH (mago homolog, exon junction complex subunit)
- NUP214 (nucleoporin 214)
- PABPC1 (poly(A) binding protein cytoplasmic 1)
- PDCD4 (programmed cell death 4)
- PKM (pyruvate kinase M1/2)
- POLQ (DNA polymerase theta)
- RAD23B (RAD23 nucleotide excision repair protein B)
- RAD54L2 (RAD54 like 2)
- RECQL4 (RecQ like helicase 4)
- RECQL5 (RecQ like helicase 5)
- SFN (stratifin)
- SMARCA5 (SNF2 related chromatin remodeling ATPase 5)
- TDRD12 (tudor domain containing 12)
- TDRD9 (tudor domain containing 9)
- TERF2 (telomeric repeat binding factor 2)
- TTF2 (transcription termination factor 2)
- VHL (von Hippel-Lindau tumor suppressor)
- YWHAB (tyrosine 3-monooxygenase/tryptophan 5-monooxygenase activation protein beta)
- YWHAE (tyrosine 3-monooxygenase/tryptophan 5-monooxygenase activation protein epsilon)
- YWHAG (tyrosine 3-monooxygenase/tryptophan 5-monooxygenase activation protein gamma)
- YWHAH (tyrosine 3-monooxygenase/tryptophan 5-monooxygenase activation protein eta)
- YWHAQ (tyrosine 3-monooxygenase/tryptophan 5-monooxygenase activation protein theta)
- YWHAZ (tyrosine 3-monooxygenase/tryptophan 5-monooxygenase activation protein zeta)
